abca6
Homo sapiens, Harmonizome dataset GeneRIF Biological Term Annotations

ATP-binding cassette, sub-family A (ABC1), member 6. The membrane-associated protein encoded by this gene is a member of the superfamily of ATP-binding cassette (ABC) transporters. ABC proteins transport various molecules across extra- and intracellular membranes. ABC genes are divided into seven distinct subfamilies (ABC1, MDR/TAP, MRP, ALD, OABP, GCN20, and White). This encoded protein is a member of the ABC1 subfamily. Members of the ABC1 subfamily comprise the only major ABC subfamily found exclusively in multicellular eukaryotes. This gene is clustered among 4 other ABC1 family members on 17q24 and may play a role in macrophage lipid homeostasis. [provided by RefSeq, Jul 2008] (NCBI Entrez Gene Database, 23460)

Set type: biological term
Association: gene-biological term associations from literature-supported statements describing functions of genes
Measurement: association by literature curation

Genes (3):
ABCA6, FOXO1, FOXO3
